Organism: Homo sapiens
Source: ChEA3 tissue library, prostate
Content: genes co-expressed with the factor in samples of this tissue

Co-expressed genes (300):
GTF2IRD2, WFDC1, TRIM56, TTLL3, SLC27A1, KCNMB1, GPRASP1, BAZ2B, GSTM2, ITIH5, ECHDC2, ENOSF1, SORBS2, MYO1F, ZNF875, ZNF814, ZNF333, MEIS1, RBPMS, ACACB, PCSK7, AP000347.2, SYNE1, POLR2J3, AHI1,
CGNL1, LRCH3, MAGI2, VSTM4, CFLAR, ZNF83, ACOT11, LAMA4, EZH1, CHST12, GSDMB, WTIP, AOPEP, TSHZ2, STARD9, NPIPB5, APOL4, LARGE1, TRANK1, PPP1R12B, TPM1, GABBR1, SLC8A1, CRY2, PHYKPL,
CSRP1, FRMD4A, ADCY2, TNRC6C, PLXDC1, RILPL2, TNS1, ARID1B, SYNPO2, ACAP1, L3MBTL1, ZNF445, ITGA1, NPIPB4, SYTL4, PPP1R13B, ARMCX4, SHROOM4, CRISPLD2, SZT2, HIF3A, NPHP3, TRIM38, ANKRD36, KANK1,
PBX1, SCAND2P, CLIP3, ZNF532, PARD3B, XAF1, MPPED2, PNISR, NHSL2, NPIPA1, IRAG1, SNED1, SETBP1, TPCN2, MAPK10, KDM5D, MYLK, CACNA1C, INSR, PRKCB, GARRE1, CCDC125, CARD8, TMEM63A, TCF4,
SMG6, C2CD3, MRNIP, PIEZO2, COL14A1, COL4A3, RP11-124L9.2, SLC25A27, ZMAT1, UBAP1L, BCAS3, CARINH, COL27A1, PER2, ATXN3, ZNF331, PLEKHA5, REV3L, ATXN1, DMD, ZFP14, BOC, AKNA, JAM2, NBPF19,
RBMS3, ALPK1, ELMO1, NEIL1, CEP68, LY6G5B, RUNX1T1, TRAPPC12, DET1, EFHC1, LTBP3, DAAM2, SORBS1, NFASC, DENND2B, SVIL, PDZRN3, GABPB2, ZNF224, KANSL3, DIPK2B, IQCN, MLYCD, ANKRD36B, ARL10,
ZNF439, CSPG4P12, GARNL3, ZNF506, RIC3, FGF13, ACTA2, ZNF767P, MYOCD, SECISBP2, MTRFR, GOLGA8N, CATSPER2, CCDC80, ADHFE1, CFAP44, ACSF3, STAG3L3, ALDH1A2, MYO15B, ZBTB20, ITGA11, NKTR, CNN1, KLRD1,
ABCA8, MPDZ, RABL2B, PGPEP1, ADCY4, SLFN12L, OPHN1, CCDC40, SCUBE3, SMG1P7, MYH11, NRDE2, ZNF793, ALDH2, LRRC37A3, TMEM106A, MBD5, LPP, SYT17, AKAP13, PARVA, HLA-DOA, NTRK3, PIGL, ELN,
CRMP1, KALRN, FAM153B, CA5B, FILIP1L, EEF2K, TACC2, BNC2, LDB3, EMP2, ZSCAN18, ICA1L, SLC35E3, TNRC6B, ACTG2, CNKSR3, CBFA2T2, HINFP, HDAC4, FAM120B, OGG1, TAGLN, SMARCA2, PEAK1, RBM5,
INTU, FARP1, GATAD1, ZNF280D, NOPCHAP1, HOOK3, ABCA9, PLA2R1, RPL32P3, LDLRAD4, ADCY5, ACCS, ERVW-1, PLEKHM1P1, ZNF483, SEPTIN7P2, HELB, CALD1, UNC80, HERC2P9, LRRC37A2, WDR27, LENG8, LUC7L, RGS12,
CHD2, CATSPERG, CSAD, HEMK1, NSUN5P1, AL023806.1, BOD1L1, RP11-452D2.2, CD93, CECR7, PHLDB1, SPDYE16, PODN, SEC31B, PDGFRB, MACROD2, MDM4, GOLGA2P5, SSBP2, AC009060.1, HLA-DQA1, VPS13D, TNS2, PCDH10, GPM6B,
HIC1, RBM47, MEIS2, ELMOD3, TACC1, NKD1, CHD9, FOSB, DNHD1, PREX2, MASP1, CDKL5, FAM221A, PLA2G4C, HPS4, NIBAN3, TFDP2, ANKRD44, ENTPD1, LSAMP, PAPPA, SATB1, CCDC149, PXMP4, KIAA1755

Transcription factor: GTF2IRD2B (GTF2I repeat domain containing 2B)
